# PHGDH deficiency

Organism: Danio rerio
Source: Alliance of Genome Resources disease annotations
Evidence codes: IEA electronic annotation

A serine deficiency that has material basis in deficiency of phosphoglycerate dehydrogenase which results in a disruption of L-serine biosynthesis.

Associated genes (1):
- phgdh (phosphoglycerate dehydrogenase): implicated via orthology, IEA based on PHGDH (Hsa)

Identifier: DOID:0050722
Synonyms: PHGDHD; phosphoglycerate dehydrogenase deficiency
Parent terms: is a serine deficiency; is a microcephaly; is a visual epilepsy; is a carbohydrate metabolic disorder; is a Psychomotor Disorders
